Organism: Homo sapiens
Source: Harmonizome dataset TISSUES Experimental Tissue Protein Expression Evidence Scores
Set type: tissue
Association: protein-tissue associations by integrating evidence from experimental studies
Measurement: association by data aggregation

Genes (114):
- INS (insulin)
- REG1A (regenerating family member 1 alpha)
- RPL30 (ribosomal protein L30)
- REG3A (regenerating family member 3 alpha)
- EEF2 (eukaryotic translation elongation factor 2)
- RPS13 (ribosomal protein S13)
- RPS11 (ribosomal protein S11)
- RPS16 (ribosomal protein S16)
- RPS15 (ribosomal protein S15)
- RPS19 (ribosomal protein S19)
- RPS18 (ribosomal protein S18)
- EIF4A2 (eukaryotic translation initiation factor 4A2)
- TMSB4XP8 (TMSB4X pseudogene 8)
- RPS26P6 (ribosomal protein S26 pseudogene 6)
- REG3G (regenerating family member 3 gamma)
- RPL36A (ribosomal protein L36a)
- RPL41 (ribosomal protein L41)
- RPL27A (ribosomal protein L27a)
- OLFM4 (olfactomedin 4)
- CHGA (chromogranin A)
- CHGB (chromogranin B)
- RPLP1 (ribosomal protein lateral stalk subunit P1)
- RPLP0 (ribosomal protein lateral stalk subunit P0)
- NUP210L (nucleoporin 210 like)
- SPINK1 (serine peptidase inhibitor Kazal type 1)
- RPS15A (ribosomal protein S15a)
- NPM1 (nucleophosmin 1)
- SCG5 (secretogranin V)
- RPL14 (ribosomal protein L14)
- RPL17 (ribosomal protein L17)
- SLC25A6 (solute carrier family 25 member 6)
- USP48 (ubiquitin specific peptidase 48)
- RPS7 (ribosomal protein S7)
- RPS6 (ribosomal protein S6)
- RPS5 (ribosomal protein S5)
- RPS9 (ribosomal protein S9)
- RPS8 (ribosomal protein S8)
- RPL28 (ribosomal protein L28)
- RPL24 (ribosomal protein L24)
- RPL27 (ribosomal protein L27)
- AMY1A (amylase alpha 1A)
- TPT1 (tumor protein, translationally-controlled 1)
- GCG (glucagon)
- TTR (transthyretin)
- RPL11 (ribosomal protein L11)
- RPL19 (ribosomal protein L19)
- SAT1 (spermidine/spermine N1-acetyltransferase 1)
- PLEKHA7 (pleckstrin homology domain containing A7)
- IAPP (islet amyloid polypeptide)
- FAU (FAU ubiquitin like and ribosomal protein S30 fusion)
- AMY2A (amylase alpha 2A)
- AMY2B (amylase alpha 2B)
- CELA2A (chymotrypsin like elastase 2A)
- C3 (complement C3)
- RPS27A (ribosomal protein S27a)
- HSPA5 (heat shock protein family A (Hsp70) member 5)
- RPL10A (ribosomal protein L10a)
- RPL32 (ribosomal protein L32)
- CALM2 (calmodulin 2)
- RPS28 (ribosomal protein S28)
- RPS29 (ribosomal protein S29)
- TMSB4X (thymosin beta 4 X-linked)
- SSR4 (signal sequence receptor subunit 4)
- CPA2 (carboxypeptidase A2)
- RPL8 (ribosomal protein L8)
- RPL9 (ribosomal protein L9)
- RPL6 (ribosomal protein L6)
- RPL4 (ribosomal protein L4)
- RPL5 (ribosomal protein L5)
- LCN2 (lipocalin 2)
- NOP53 (NOP53 ribosome biogenesis factor)
- RPS21 (ribosomal protein S21)
- RPS23 (ribosomal protein S23)
- RPL17P9 (ribosomal protein L17 pseudogene 9)
- REG1B (regenerating family member 1 beta)
- UBA52 (ubiquitin A-52 residue ribosomal protein fusion product 1)
- PNLIP (pancreatic lipase)
- CPA1 (carboxypeptidase A1)
- CEL (carboxyl ester lipase)
- SST (somatostatin)
- RPL37A (ribosomal protein L37a)
- SERPINA3 (serpin family A member 3)
- RPS26 (ribosomal protein S26)
- RPS24 (ribosomal protein S24)
- RPS25 (ribosomal protein S25)
- PRSS1 (serine protease 1)
- RACK1 (receptor for activated C kinase 1)
- CTRB2 (chymotrypsinogen B2)
- RBFOX2 (RNA binding fox-1 homolog 2)
- RPL37 (ribosomal protein L37)
- P4HB (prolyl 4-hydroxylase subunit beta)
- MYL6 (myosin light chain 6)
- EIF1 (eukaryotic translation initiation factor 1)
- RPS3A (ribosomal protein S3A)
- CPB1 (carboxypeptidase B1)
- CD63 (CD63 molecule)
- SPP1 (secreted phosphoprotein 1)
- RPL39 (ribosomal protein L39)
- RPL34 (ribosomal protein L34)
- EEF1B2 (eukaryotic translation elongation factor 1 beta 2)
- PLA2G1B (phospholipase A2 group IB)
- FTH1 (ferritin heavy chain 1)
- GP2 (glycoprotein 2)
- B2M (beta-2-microglobulin)
- CLPS (colipase)
- CPE (carboxypeptidase E)
- CELA2B (chymotrypsin like elastase 2B)
- TMSB10 (thymosin beta 10)
- UBB (ubiquitin B)
- UBC (ubiquitin C)
- PPY (pancreatic polypeptide)
- LONP1 (lon peptidase 1, mitochondrial)
- EIF3L (eukaryotic translation initiation factor 3 subunit L)
- RPL35 (ribosomal protein L35)

Gene set: endocrine pancreas
That part of the pancreas that acts as an endocrine gland, consisting of the islets of Langerhans, which secrete insulin, glucagon, somatostatin, and sometimes pancreatic polypeptide directly into the bloodstream. (BRENDA Tissue and Enzyme Source Ontology, BTO_0000650)
